Relations of Homo sapiens KRT74 in curated interaction databases, through Pathway Commons

KRT74 interacts with ACE2 (BioGRID) [PMID 36057605]; ALK (IntAct/BioGRID) [PMID 14968112]; CFTR (IntAct) [PMID 31324722]; DDX24 (BioGRID) [PMID 35864588]; HEXIM1 (BioGRID) [PMID 29845934]; IQCB1 (BioGRID) [PMID 21565611]; KATNIP (IntAct) [PMID 26714646]; KLF5 (IntAct/BioGRID) [PMID 35140242]; KRT13 (IntAct/BioGRID) [PMID 32296183]; KRT15 (IntAct/BioGRID) [PMID 32296183]; KRT16 (IntAct/BioGRID) [PMID 32296183]; KRT19 (IntAct/BioGRID) [PMID 32296183]; KRT25 (IntAct/BioGRID) [PMID 32296183]; KRT26 (IntAct/BioGRID) [PMID 32296183]; KRT27 (IntAct/BioGRID) [PMID 32296183]; KRT31 (IntAct/BioGRID) [PMID 32296183]; KRT34 (IntAct/BioGRID) [PMID 32296183]; KRT35 (IntAct/BioGRID) [PMID 32296183]; KRT37 (IntAct/BioGRID) [PMID 32296183]; KRT38 (IntAct/BioGRID) [PMID 32296183]; KRT39 (IntAct/BioGRID) [PMID 32296183]; LMO4 (IntAct/BioGRID) [PMID 32296183]; MYO10 (BioGRID) [PMID 36861887]; NPM1 (IntAct) [PMID 14968112]; RNF208 (BioGRID) [PMID 31862882].
KRT74 interacts with SLC16A11 (IntAct) [PMID 28666119]; TRIM37 (BioGRID) [PMID 33194618]; TRIM67 (BioGRID) [PMID 36215168]; YAP1 (IntAct) [PMID 28514442]; ZRANB1 (BioGRID) [PMID 35944360].